DNA-binding transcription activator activity, RNA polymerase II-specific (GO:0001228)
Mus musculus, miEAA, GO Annotations indirect mature

microRNAs (498):
mmu-let-7a-5p, mmu-let-7b-5p, mmu-let-7c-5p, mmu-let-7d-5p, mmu-let-7e-5p, mmu-let-7f-5p, mmu-let-7g-5p, mmu-let-7i-5p, mmu-miR-101a-3p, mmu-miR-101b-3p, mmu-miR-103-3p, mmu-miR-105, mmu-miR-106a-5p, mmu-miR-106b-5p, mmu-miR-107-3p, mmu-miR-10a-3p, mmu-miR-10a-5p, mmu-miR-10b-5p, mmu-miR-1187, mmu-miR-1190, mmu-miR-1191a, mmu-miR-1192, mmu-miR-1194, mmu-miR-1195, mmu-miR-1197-3p,
mmu-miR-1198-5p, mmu-miR-1199-5p, mmu-miR-122-5p, mmu-miR-124-3p, mmu-miR-124-5p, mmu-miR-1251-5p, mmu-miR-125a-5p, mmu-miR-125b-1-3p, mmu-miR-125b-2-3p, mmu-miR-125b-5p, mmu-miR-1264-3p, mmu-miR-126a-3p, mmu-miR-126a-5p, mmu-miR-128-3p, mmu-miR-129-1-3p, mmu-miR-129-2-3p, mmu-miR-129-5p, mmu-miR-130a-3p, mmu-miR-130b-3p, mmu-miR-132-3p, mmu-miR-133a-3p, mmu-miR-133a-5p, mmu-miR-133b-3p, mmu-miR-134-5p, mmu-miR-135a-2-3p,
mmu-miR-136-5p, mmu-miR-137-3p, mmu-miR-138-5p, mmu-miR-139-3p, mmu-miR-139-5p, mmu-miR-140-3p, mmu-miR-140-5p, mmu-miR-141-3p, mmu-miR-142a-3p, mmu-miR-142a-5p, mmu-miR-143-3p, mmu-miR-143-5p, mmu-miR-144-3p, mmu-miR-145a-5p, mmu-miR-146a-5p, mmu-miR-146b-5p, mmu-miR-148a-3p, mmu-miR-148b-3p, mmu-miR-149-5p, mmu-miR-150-5p, mmu-miR-151-5p, mmu-miR-152-3p, mmu-miR-153-3p, mmu-miR-155-3p, mmu-miR-155-5p,
mmu-miR-15a-5p, mmu-miR-15b-5p, mmu-miR-16-5p, mmu-miR-17-3p, mmu-miR-17-5p, mmu-miR-181a-5p, mmu-miR-181b-5p, mmu-miR-181c-3p, mmu-miR-181c-5p, mmu-miR-181d-5p, mmu-miR-182-5p, mmu-miR-183-5p, mmu-miR-1839-5p, mmu-miR-1843a-3p, mmu-miR-1843b-5p, mmu-miR-185-5p, mmu-miR-186-5p, mmu-miR-188-5p, mmu-miR-1892, mmu-miR-1894-5p, mmu-miR-1896, mmu-miR-1897-3p, mmu-miR-1897-5p, mmu-miR-18a-5p, mmu-miR-18b-5p,
mmu-miR-1903, mmu-miR-1906, mmu-miR-1907, mmu-miR-190a-5p, mmu-miR-1912-3p, mmu-miR-192-5p, mmu-miR-1927, mmu-miR-1928, mmu-miR-1929-5p, mmu-miR-1933-3p, mmu-miR-1941-3p, mmu-miR-1942, mmu-miR-1943-5p, mmu-miR-1946a, mmu-miR-1948-3p, mmu-miR-1949, mmu-miR-1950, mmu-miR-1954, mmu-miR-1958, mmu-miR-195a-5p, mmu-miR-1960, mmu-miR-1961, mmu-miR-1962, mmu-miR-1968-5p, mmu-miR-1969,
mmu-miR-196a-5p, mmu-miR-1970, mmu-miR-1971, mmu-miR-1981-5p, mmu-miR-1983, mmu-miR-199a-3p, mmu-miR-199a-5p, mmu-miR-19b-3p, mmu-miR-1a-3p, mmu-miR-1b-5p, mmu-miR-200a-3p, mmu-miR-200b-3p, mmu-miR-200c-3p, mmu-miR-202-3p, mmu-miR-202-5p, mmu-miR-203-3p, mmu-miR-204-5p, mmu-miR-205-5p, mmu-miR-206-3p, mmu-miR-207, mmu-miR-208a-3p, mmu-miR-208b-3p, mmu-miR-20a-5p, mmu-miR-20b-5p, mmu-miR-210-3p,
mmu-miR-211-5p, mmu-miR-212-3p, mmu-miR-214-3p, mmu-miR-215-5p, mmu-miR-216a-5p, mmu-miR-218-5p, mmu-miR-219a-5p, mmu-miR-21a-5p, mmu-miR-22-3p, mmu-miR-221-3p, mmu-miR-222-3p, mmu-miR-223-3p, mmu-miR-224-5p, mmu-miR-23a-3p, mmu-miR-23b-3p, mmu-miR-23b-5p, mmu-miR-24-1-5p, mmu-miR-24-2-5p, mmu-miR-24-3p, mmu-miR-26a-5p, mmu-miR-26b-5p, mmu-miR-27a-3p, mmu-miR-27a-5p, mmu-miR-27b-3p, mmu-miR-2861,
mmu-miR-28b, mmu-miR-28c, mmu-miR-290a-5p, mmu-miR-291a-3p, mmu-miR-291a-5p, mmu-miR-291b-3p, mmu-miR-291b-5p, mmu-miR-292a-5p, mmu-miR-294-3p, mmu-miR-294-5p, mmu-miR-295-3p, mmu-miR-295-5p, mmu-miR-296-5p, mmu-miR-297a-5p, mmu-miR-297b-3p, mmu-miR-297b-5p, mmu-miR-297c-5p, mmu-miR-298-5p, mmu-miR-29a-3p, mmu-miR-29b-1-5p, mmu-miR-29b-3p, mmu-miR-29c-3p, mmu-miR-300-3p, mmu-miR-301a-3p, mmu-miR-301b-3p,
mmu-miR-302a-3p, mmu-miR-302b-3p, mmu-miR-302d-3p, mmu-miR-3057-5p, mmu-miR-3059-5p, mmu-miR-3060-3p, mmu-miR-3061-3p, mmu-miR-3061-5p, mmu-miR-3062-5p, mmu-miR-3063-3p, mmu-miR-3064-3p, mmu-miR-3064-5p, mmu-miR-3065-5p, mmu-miR-3066-5p, mmu-miR-3067-5p, mmu-miR-3069-5p, mmu-miR-3071-5p, mmu-miR-3074-5p, mmu-miR-3077-3p, mmu-miR-3078-5p, mmu-miR-3079-3p, mmu-miR-3081-3p, mmu-miR-3082-3p, mmu-miR-3082-5p, mmu-miR-3085-3p,
mmu-miR-3087-3p, mmu-miR-3089-5p, mmu-miR-3090-3p, mmu-miR-3092-3p, mmu-miR-3093-5p, mmu-miR-3097-3p, mmu-miR-3098-5p, mmu-miR-30a-5p, mmu-miR-30b-5p, mmu-miR-30c-5p, mmu-miR-30d-5p, mmu-miR-30e-5p, mmu-miR-31-5p, mmu-miR-3100-5p, mmu-miR-3101-5p, mmu-miR-3102-3p, mmu-miR-3102-5p, mmu-miR-3106-5p, mmu-miR-3109-3p, mmu-miR-3110-5p, mmu-miR-3112-5p, mmu-miR-320-3p, mmu-miR-322-5p, mmu-miR-323-3p, mmu-miR-323-5p,
mmu-miR-324-3p, mmu-miR-325-3p, mmu-miR-326-3p, mmu-miR-327, mmu-miR-329-3p, mmu-miR-33-5p, mmu-miR-330-5p, mmu-miR-335-3p, mmu-miR-335-5p, mmu-miR-337-3p, mmu-miR-338-3p, mmu-miR-338-5p, mmu-miR-339-5p, mmu-miR-340-5p, mmu-miR-342-3p, mmu-miR-343, mmu-miR-344b-3p, mmu-miR-344d-3p, mmu-miR-344e-3p, mmu-miR-344f-3p, mmu-miR-344f-5p, mmu-miR-344g-3p, mmu-miR-346-5p, mmu-miR-3470b, mmu-miR-3473a,
mmu-miR-3473c, mmu-miR-3473d, mmu-miR-3474, mmu-miR-3475-3p, mmu-miR-34a-3p, mmu-miR-34a-5p, mmu-miR-34b-3p, mmu-miR-34b-5p, mmu-miR-34c-5p, mmu-miR-350-3p, mmu-miR-351-5p, mmu-miR-3572-3p, mmu-miR-361-5p, mmu-miR-362-3p, mmu-miR-362-5p, mmu-miR-363-3p, mmu-miR-363-5p, mmu-miR-369-3p, mmu-miR-374b-5p, mmu-miR-375-3p, mmu-miR-376b-3p, mmu-miR-376c-3p, mmu-miR-377-3p, mmu-miR-378a-3p, mmu-miR-380-3p,
mmu-miR-381-3p, mmu-miR-384-5p, mmu-miR-3964, mmu-miR-3965, mmu-miR-3967, mmu-miR-3968, mmu-miR-3969, mmu-miR-3970, mmu-miR-3971, mmu-miR-409-3p, mmu-miR-410-3p, mmu-miR-412-3p, mmu-miR-421-3p, mmu-miR-425-5p, mmu-miR-429-3p, mmu-miR-431-5p, mmu-miR-434-3p, mmu-miR-448-3p, mmu-miR-449a-5p, mmu-miR-449b, mmu-miR-449c-5p, mmu-miR-450b-3p, mmu-miR-450b-5p, mmu-miR-451a, mmu-miR-452-3p,
mmu-miR-452-5p, mmu-miR-453, mmu-miR-455-3p, mmu-miR-465a-3p, mmu-miR-465a-5p, mmu-miR-465b-3p, mmu-miR-465b-5p, mmu-miR-465c-3p, mmu-miR-465c-5p, mmu-miR-466a-3p, mmu-miR-466a-5p, mmu-miR-466b-3p, mmu-miR-466c-3p, mmu-miR-466d-3p, mmu-miR-466d-5p, mmu-miR-466e-3p, mmu-miR-466e-5p, mmu-miR-466f-3p, mmu-miR-466g, mmu-miR-466h-3p, mmu-miR-466h-5p, mmu-miR-466i-3p, mmu-miR-466i-5p, mmu-miR-466j, mmu-miR-466k,
mmu-miR-466l-3p, mmu-miR-466l-5p, mmu-miR-466m-3p, mmu-miR-466m-5p, mmu-miR-466n-3p, mmu-miR-466n-5p, mmu-miR-466o-3p, mmu-miR-466p-3p, mmu-miR-466p-5p, mmu-miR-466q, mmu-miR-467b-5p, mmu-miR-467e-5p, mmu-miR-467f, mmu-miR-467g, mmu-miR-467h, mmu-miR-470-5p, mmu-miR-471-3p, mmu-miR-471-5p, mmu-miR-484, mmu-miR-485-5p, mmu-miR-486a-5p, mmu-miR-488-3p, mmu-miR-489-3p, mmu-miR-490-3p, mmu-miR-490-5p,
mmu-miR-491-5p, mmu-miR-493-3p, mmu-miR-494-3p, mmu-miR-495-3p, mmu-miR-497a-5p, mmu-miR-497b, mmu-miR-499-5p, mmu-miR-501-5p, mmu-miR-503-5p, mmu-miR-504-5p, mmu-miR-5098, mmu-miR-5101, mmu-miR-5107-5p, mmu-miR-511-3p, mmu-miR-511-5p, mmu-miR-5110, mmu-miR-5113, mmu-miR-5114, mmu-miR-5119, mmu-miR-5120, mmu-miR-5121, mmu-miR-5125, mmu-miR-5127, mmu-miR-5129-5p, mmu-miR-5130,
mmu-miR-5132-5p, mmu-miR-5133, mmu-miR-5135, mmu-miR-532-5p, mmu-miR-539-3p, mmu-miR-539-5p, mmu-miR-540-3p, mmu-miR-541-5p, mmu-miR-543-3p, mmu-miR-544-3p, mmu-miR-546, mmu-miR-547-3p, mmu-miR-568, mmu-miR-574-5p, mmu-miR-582-3p, mmu-miR-590-3p, mmu-miR-590-5p, mmu-miR-592-5p, mmu-miR-598-3p, mmu-miR-599, mmu-miR-615-3p, mmu-miR-615-5p, mmu-miR-653-5p, mmu-miR-654-5p, mmu-miR-664-3p,
mmu-miR-665-3p, mmu-miR-666-5p, mmu-miR-669b-5p, mmu-miR-669c-3p, mmu-miR-669d-5p, mmu-miR-669e-5p, mmu-miR-669f-3p, mmu-miR-669g, mmu-miR-669h-5p, mmu-miR-669i, mmu-miR-669j, mmu-miR-669m-3p, mmu-miR-669m-5p, mmu-miR-669n, mmu-miR-671-3p, mmu-miR-672-3p, mmu-miR-672-5p, mmu-miR-673-3p, mmu-miR-673-5p, mmu-miR-674-5p, mmu-miR-677-5p, mmu-miR-684, mmu-miR-686, mmu-miR-690, mmu-miR-6901-3p,
mmu-miR-692, mmu-miR-6927-3p, mmu-miR-693-3p, mmu-miR-694, mmu-miR-6940-3p, mmu-miR-6945-3p, mmu-miR-695, mmu-miR-6951-5p, mmu-miR-7013-3p, mmu-miR-7026-5p, mmu-miR-703, mmu-miR-7035-3p, mmu-miR-7042-3p, mmu-miR-705, mmu-miR-706, mmu-miR-709, mmu-miR-712-5p, mmu-miR-717, mmu-miR-721, mmu-miR-7217-5p, mmu-miR-7233-3p, mmu-miR-741-3p, mmu-miR-743a-3p, mmu-miR-743b-3p, mmu-miR-743b-5p,
mmu-miR-7578, mmu-miR-758-3p, mmu-miR-759, mmu-miR-760-3p, mmu-miR-760-5p, mmu-miR-764-3p, mmu-miR-7648-5p, mmu-miR-7685-5p, mmu-miR-7a-5p, mmu-miR-7b-5p, mmu-miR-802-5p, mmu-miR-804, mmu-miR-871-5p, mmu-miR-875-5p, mmu-miR-876-5p, mmu-miR-877-5p, mmu-miR-879-5p, mmu-miR-880-3p, mmu-miR-882, mmu-miR-9-5p, mmu-miR-92a-3p, mmu-miR-93-5p, mmu-miR-98-5p
